Relations of Homo sapiens MAGI1 in curated interaction databases, through Pathway Commons

MAGI1 interacts with ACTN1 (IntAct) [PMID 28514442]; ACTN4 (BioGRID/HPRD) [PMID 12042308]; ADGRB1 (BioGRID/HPRD) [PMID 9647739, 23782696]; ADRB1 (IntAct) [PMID 16316992]; AFDN (IntAct/BioGRID) [PMID 27173435, 34079125]; AGAP1 (IntAct/BioGRID) [PMID 27173435]; AMOT (BioGRID/HPRD) [PMID 16043488, 34079125]; AMOTL1 (IntAct) [PMID 28514442]; AMOTL2 (IntAct) [PMID 28514442]; ANKRD34A (IntAct/BioGRID) [PMID 27173435]; ANLN (IntAct) [PMID 28514442]; APC (IntAct) [PMID 28514442]; ASIC3 (BIND/BioGRID) [PMID 15317815]; ATF6 (BioGRID) [PMID 30944250]; ATN1 (BIND/BioGRID/HPRD) [PMID 9647693]; BCR (IntAct) [PMID 28514442]; BZW1 (IntAct/BioGRID) [PMID 17353931]; C11orf52 (IntAct/BioGRID) [PMID 28514442, 34079125]; CACYBP (IntAct) [PMID 28514442]; CAMSAP2 (IntAct/BioGRID) [PMID 27173435]; CAV1 (BioGRID) [PMID 34079125]; CBY1 (IntAct/BioGRID) [PMID 27173435]; CCDC9 (IntAct) [PMID 28514442]; CCT6B (IntAct) [PMID 28514442]; CDC25B (IntAct/BioGRID) [PMID 27173435].
MAGI1 interacts with CDC25C (IntAct/BioGRID) [PMID 27173435]; CDC42 (BioGRID) [PMID 31871319]; CDH1 (BioGRID) [PMID 10772923, 25468996]; CDK16 (IntAct/BioGRID) [PMID 27173435]; CEP135 (IntAct) [PMID 35709258]; CFTR (IntAct) [PMID 36012204]; CGN (IntAct/BioGRID) [PMID 27173435]; CIT (IntAct/BioGRID) [PMID 28514442, 33961781]; CLCN5 (HPRD) [PMID 9169421]; CRHR1 (BioGRID) [PMID 23576434]; CTNNA1 (BioGRID) [PMID 34079125]; CTNNB1 (BioGRID/HPRD) [PMID 10772923, 27684187, 34079125]; CXADR (BioGRID) [PMID 34079125]; CYSLTR2 (IntAct) [PMID 29144123, 30126976]; CYYR1 (IntAct/BioGRID) [PMID 26186194, 28514442, 33961781]; DAG1 (HPRD) [PMID 9169421]; DBR1 (IntAct) [PMID 28514442]; DCLK1 (IntAct/BioGRID) [PMID 27173435]; DDN (BioGRID) [PMID 16464232]; DENND1A (IntAct/BioGRID) [PMID 27173435]; DENND4A (IntAct/BioGRID) [PMID 27173435]; DENND4C (IntAct/BioGRID) [PMID 27173435]; DEPDC1B (IntAct/BioGRID) [PMID 27173435]; DLL1 (BIND) [PMID 15509766]; DOCK4 (IntAct) [PMID 28514442].
MAGI1 interacts with EDC3 (IntAct/BioGRID) [PMID 27173435]; EIF4E2 (IntAct/BioGRID) [PMID 27173435]; ELMO2 (IntAct) [PMID 28514442]; ERP44 (IntAct) [PMID 28514442]; FAM110A (IntAct/BioGRID) [PMID 27173435]; FAM110B (IntAct/BioGRID) [PMID 27173435]; FAM53C (IntAct/BioGRID) [PMID 27173435]; FAS (IntAct) [PMID 28514442]; FCHSD2 (IntAct/BioGRID) [PMID 14627983, 28514442]; FLOT1 (BioGRID) [PMID 34079125]; GAB2 (IntAct/BioGRID) [PMID 27173435]; GBP2 (HPRD) [PMID 16169070]; GIGYF1 (IntAct/BioGRID) [PMID 27173435]; GIGYF2 (IntAct/BioGRID) [PMID 27173435]; GLDC (BioGRID) [PMID 34244482]; HDAC4 (IntAct/BioGRID) [PMID 27173435]; HDAC7 (IntAct/BioGRID) [PMID 27173435]; HNRNPL (BioGRID) [PMID 28611215]; IFITM3 (BioGRID) [PMID 34709727]; IGSF5 (BioGRID/HPRD) [PMID 12773569]; IGSF9 (IntAct) [PMID 28514442]; IL6R (HPRD) [PMID 9169421]; INPP5E (IntAct/BioGRID) [PMID 27173435]; IQGAP1 (IntAct) [PMID 22662192]; IQSEC1 (IntAct) [PMID 28514442].
MAGI1 interacts with KCNJ10 (IntAct) [PMID 24561201]; KCNMA1 (BioGRID) [PMID 19403801]; KCTD3 (IntAct/BioGRID) [PMID 27173435]; KIF13B (IntAct/BioGRID) [PMID 27173435]; KIF1B (IntAct/BioGRID) [PMID 12097473, 29395067]; KIF1C (IntAct/BioGRID) [PMID 27173435]; KLF5 (IntAct) [PMID 28514442]; KRAS (BioGRID) [PMID 30639242]; KRT6C (IntAct) [PMID 28514442]; KRT81 (IntAct) [PMID 28514442]; KSR1 (IntAct/BioGRID) [PMID 27173435]; LAPTM5 (BioGRID) [PMID 33961781]; LARP1 (IntAct/BioGRID) [PMID 27173435]; LATS1 (IntAct/BioGRID) [PMID 24255178, 34079125]; LATS2 (BioGRID) [PMID 24255178]; LDLRAD4 (IntAct/BioGRID) [PMID 26186194, 28514442, 33961781]; LIMA1 (IntAct/BioGRID) [PMID 27173435]; LPIN3 (IntAct/BioGRID) [PMID 27173435]; LRFN1 (IntAct/BioGRID) [PMID 27173435]; LRP2 (BioGRID/HPRD) [PMID 11274227]; MACF1 (IntAct) [PMID 20174651]; MAGI2 (IntAct) [PMID 28514442]; MAP3K21 (IntAct/BioGRID) [PMID 27173435]; MAPKAP1 (IntAct/BioGRID) [PMID 27173435]; MAPKAPK2 (BioGRID) [PMID 33961781].
MAGI1 interacts with MAPT (IntAct) [PMID 35063084]; MAST3 (IntAct/BioGRID) [PMID 27173435]; MELK (IntAct/BioGRID) [PMID 27173435]; MOV10 (BioGRID) [PMID 22658674]; MPRIP (IntAct) [PMID 28514442]; MTHFD1L (IntAct) [PMID 20174651]; MYC (IntAct) [PMID 21150319]; MYO6 (IntAct/BioGRID) [PMID 29467281]; NADK (IntAct/BioGRID) [PMID 27173435]; NAV1 (IntAct/BioGRID) [PMID 27173435]; NEDD4L (IntAct) [PMID 28514442]; NET1 (IntAct/BioGRID/HPRD) [PMID 11350080, 19586902, 28514442, 29144123, 30126976, 32203420]; NF1 (IntAct/BioGRID) [PMID 27173435]; NRAS (BioGRID) [PMID 30639242]; NXF1 (BioGRID) [PMID 22658674]; OCLN (BioGRID) [PMID 34079125]; OTUD7B (IntAct) [PMID 28514442]; PALS1 (IntAct) [PMID 28514442]; PARD3 (IntAct/BioGRID) [PMID 28514442, 34079125]; PARP1 (BioGRID) [PMID 35066290]; PATJ (IntAct) [PMID 28514442]; PCDH1 (IntAct) [PMID 28514442]; PCDH10 (BioGRID) [PMID 33961781]; PGLS (IntAct) [PMID 28514442]; PHLDB2 (IntAct/BioGRID) [PMID 27173435].
MAGI1 interacts with PKHD1 (BioGRID) [PMID 34079125]; PKP4 (IntAct) [PMID 28514442]; PLEKHA5 (IntAct/BioGRID) [PMID 27173435]; PLEKHA6 (IntAct) [PMID 28514442]; PLEKHA7 (IntAct/BioGRID) [PMID 27173435]; PPM1H (IntAct/BioGRID) [PMID 27173435]; PRNP (BioGRID) [PMID 36543142]; PRRG4 (IntAct/BioGRID) [PMID 23873930, 33961781]; PSMD14 (BioGRID) [PMID 30745168]; PTPN14 (IntAct/BioGRID) [PMID 27173435, 28514442, 33961781]; PXN (IntAct) [PMID 12444549]; RAB3IP (IntAct/BioGRID) [PMID 27173435]; RAC1 (IntAct/BioGRID) [PMID 20936779]; RAPGEF2 (IntAct/BioGRID) [PMID 11168587, 25332235, 28514442]; RAPGEF6 (IntAct) [PMID 28514442]; RASA1 (HPRD) [PMID 9169421]; RASAL2 (IntAct/BioGRID) [PMID 27173435]; RASL11B (IntAct/BioGRID) [PMID 32296183]; RHOA (BioGRID) [PMID 31871319]; RHOB (BioGRID) [PMID 34079125]; RPS6KA1 (BioGRID/HPRD) [PMID 16217014, 30726710, 30944250]; RPS6KA2 (HPRD) [PMID 16217014]; RPS6KA3 (HPRD) [PMID 16217014]; RPTOR (IntAct/BioGRID) [PMID 27173435]; RTKN (IntAct/BioGRID) [PMID 27173435].
MAGI1 interacts with S100A8 (IntAct) [PMID 20174651]; S100A9 (IntAct) [PMID 20174651]; SFN (IntAct/BioGRID) [PMID 15778465]; SH3BP4 (IntAct/BioGRID) [PMID 27173435]; SH3PXD2A (IntAct/BioGRID) [PMID 27173435]; SH3RF3 (IntAct/BioGRID) [PMID 27173435]; SHROOM3 (IntAct) [PMID 28514442]; SIPA1L1 (IntAct/BioGRID) [PMID 27173435]; SKIC2 (IntAct) [PMID 20174651]; SPPL2C (IntAct) [PMID 28514442]; SQSTM1 (BioGRID) [PMID 30581152]; SRGAP2 (IntAct/BioGRID) [PMID 27173435]; SRPK1 (BIND) [PMID 16209947]; SRSF12 (IntAct/BioGRID) [PMID 27173435]; SSTR3 (BioGRID) [PMID 19071123]; STARD13 (IntAct/BioGRID) [PMID 27173435]; SYDE1 (IntAct/BioGRID) [PMID 27173435]; SYNPO (BioGRID/HPRD) [PMID 12042308]; TBC1D25 (IntAct/BioGRID) [PMID 27173435]; TESK2 (IntAct/BioGRID) [PMID 27173435]; TFAP2A (HPRD) [PMID 9169421]; TGFB1 (BioGRID) [PMID 27684187]; TIAM1 (IntAct/BioGRID) [PMID 27173435]; TJP2 (BioGRID) [PMID 34079125, 35271311]; TP53BP2 (HPRD) [PMID 9169421].
MAGI1 interacts with TP63 (IntAct) [PMID 28514442]; TRIM16 (HPRD) [PMID 15317815]; TRIM67 (BioGRID) [PMID 36215168]; TSC1 (IntAct) [PMID 28514442]; TTYH3 (IntAct) [PMID 28514442]; TULP4 (IntAct) [PMID 28514442]; UBE3A (IntAct) [PMID 12444549]; USP21 (IntAct/BioGRID) [PMID 27173435]; VASP (BioGRID) [PMID 34079125]; VIRMA (BioGRID) [PMID 29507755]; WBP1 (BioGRID) [PMID 9169421]; WBP2 (IntAct/BioGRID) [PMID 9169421, 28514442]; YWHAB (BioGRID) [PMID 33961781, 35271311]; YWHAG (IntAct/BioGRID) [PMID 28514442, 33961781, 35271311, 36931259]; YWHAH (IntAct/BioGRID) [PMID 28514442, 33961781, 35271311, 36931259]; ZBTB21 (IntAct/BioGRID) [PMID 27173435]; ZNF638 (IntAct/BioGRID) [PMID 27173435]; ZRANB1 (BioGRID) [PMID 35944360].